Oglemilast
Homo sapiens, Probes & Drugs

Targets (4):
- PDE4B (phosphodiesterase 4B): inhibitor; drug target
- PDE4A (phosphodiesterase 4A): inhibitor; drug target
- PDE4D (phosphodiesterase 4D): inhibitor; biochemical pActivity 6.78
- PDE4C (phosphodiesterase 4C): inhibitor; drug target
